Organism: Homo sapiens
Source: Harmonizome dataset GO Biological Process Annotations 2023
Set type: biological process
Association: gene-biological process associations from curated gene annotations
Measurement: association by literature curation

Genes (13):
PLA2G1B KMT2E VAMP8 VAMP2 VAMP7 ACE ANXA3 CARD9 IRAK4 IL6 STXBP2 ADAM17 STXBP3

Set: neutrophil mediated immunity
Any process involved in the carrying out of an immune response by a neutrophil. (Gene Ontology, GO_0002446)
Link: http://amigo.geneontology.org/amigo/term/GO_0002446
